Organism: Dictyostelium discoideum
Source: Gene Ontology annotations
Aspect: molecular function
Evidence codes: IBA biological aspect of ancestor; IEA electronic annotation

Genes annotated directly (2):
- DDB_G0291261 (hypothetical protein): enables, IEA
- DDB_G0286259 (hypothetical protein): enables, IEA

Genes annotated directly: enables, IBA (7):
DDB_G0269220, DDB_G0271700, DDB_G0274887, DDB_G0275025, DDB_G0276057, DDB_G0284941, DDB_G0288595

Genes annotated directly: enables, IEA; IBA (4):
DDB_G0288849, trxC, trxD, trxE

Further genes annotated to more specific terms (3):
DDB_G0272230 DDB_G0272418 trrA

GO term: protein-disulfide reductase activity
Catalysis of the reaction: a protein with reduced sulfide groups = a protein with oxidized disulfide bonds.
Identifier: GO:0015035
Synonyms: peptide disulfide oxidoreductase activity; peptide disulphide oxidoreductase activity; protein disulfide oxidoreductase activity; protein disulfide-oxidoreductase activity; protein disulphide oxidoreductase activity
Parent terms: is a disulfide oxidoreductase activity; is a catalytic activity, acting on a protein
Child terms with annotated genes: flavin-dependent sulfhydryl oxidase activity (1); protein-disulfide reductase [NAD(P)H] activity (2)
